# cellular response to reactive nitrogen species

Organism: Homo sapiens
Source: Harmonizome dataset GO Biological Process Annotations
Set type: biological process
Association: gene-biological process associations from curated gene annotations
Measurement: association by literature curation

Any process that results in a change in state or activity of a cell (in terms of movement, secretion, enzyme production, gene expression, etc.) as a result of a reactive nitrogen species stimulus. (Gene Ontology, GO_1902170)

Genes (14):
- THBS1 (thrombospondin 1)
- CDK2 (cyclin dependent kinase 2)
- MAPK8 (mitogen-activated protein kinase 8)
- FOXO1 (forkhead box O1)
- KCNC2 (potassium voltage-gated channel subfamily C member 2)
- STAT6 (signal transducer and activator of transcription 6)
- DPEP1 (dipeptidase 1)
- MAP3K5 (mitogen-activated protein kinase kinase kinase 5)
- AQP1 (aquaporin 1 (Colton blood group))
- TRAF2 (TNF receptor associated factor 2)
- MMP3 (matrix metallopeptidase 3)
- SFTPC (surfactant protein C)
- PPARGC1A (PPARG coactivator 1 alpha)
- MT3 (metallothionein 3)

Link: http://amigo.geneontology.org/amigo/term/GO:1902170
